microRNA set: dorsal/ventral axis specification
Species: Homo sapiens
Database: miEAA, miRPathDB GO Biological process mature

microRNAs (9):
- hsa-miR-34a-3p
- hsa-miR-204-5p
- hsa-miR-146a-5p
- hsa-miR-203a-3p
- hsa-miR-744-5p
- hsa-miR-624-3p
- hsa-miR-200a-3p
- hsa-miR-206
- hsa-miR-34c-3p
